# NEPHROBLASTOMA

Organism: Homo sapiens
Source: Enrichr library Jensen DISEASES Curated 2025
Set type: genes associated with a disease
Resource: http://diseases.jensenlab.org/

Genes (9):
- AMER1 (APC membrane recruitment protein 1)
- CTNNB1 (catenin beta 1)
- DGCR8 (DGCR8 microprocessor complex subunit)
- DROSHA (drosha ribonuclease III)
- IGF2 (insulin like growth factor 2)
- POU6F2 (POU class 6 homeobox 2)
- REST (RE1 silencing transcription factor)
- TP53 (tumor protein p53)
- WT1 (WT1 transcription factor)
